Organism: Homo sapiens
Source: Harmonizome dataset PFOCR Pathway Figure Associations 2023
Set type: pathway

Genes (14):
IFIT3, OAS2, IRF1, TAP2, IRF9, MX2, IFITM1, TYK2, IFIT1, STAT1, PSMB8, NOS2, MX1, STAT2

Set: PMC3091670__F2
Interferon signalling cascade (Pathway Figure Optical Character Recognition, )
Study: PMC3091670
Link: https://pfocr.wikipathways.org/figures/PMC3091670__F2.html
